oxidoreductase activity, acting on the CH-NH2 group of donors
Xenopus tropicalis, Gene Ontology annotations

Catalysis of an oxidation-reduction (redox) reaction in which a CH-NH2 group acts as a hydrogen or electron donor and reduces a hydrogen or electron acceptor.

Identifier: GO:0016638
Parent terms: is a oxidoreductase activity
Child terms with annotated genes: oxidoreductase activity, acting on the CH-NH2 group of donors, NAD or NADP as acceptor (2); oxidoreductase activity, acting on the CH-NH2 group of donors, oxygen as acceptor (16); oxidoreductase activity, acting on the CH-NH2 group of donors, disulfide as acceptor (1)
Aspect: molecular function
Evidence codes: IEA electronic annotation

Genes annotated directly (1):
- pnpo (pyridoxamine 5'-phosphate oxidase): enables, IEA

Further genes annotated to more specific terms (18):
aoc1 aspdh ddo maob LOC100496394 gldc aoc3 glud1 LOC100495198 aoc2 loxl2 loxl1 loxl3 lox maoa il4i1 dao loxl4
